Cebpd (CCAAT/enhancer binding protein delta)
Mus musculus, TFLink, small-scale evidence

Targets (6):
- Scgb1a1 (secretoglobin, family 1A, member 1): inferred by curator [TRED]; PMID 17202159
- Il10 (interleukin 10): inferred by curator [TRED]; PMID 17202159
- C3 (complement component 3): chromatin immunoprecipitation assay, inferred by curator [GTRD, TRED]; PMID 27924024, 17202159
- Pparg (peroxisome proliferator activated receptor gamma): inferred by curator [TRED]; PMID 17202159
- Ptgs2 (prostaglandin-endoperoxide synthase 2): chromatin immunoprecipitation assay, inferred by curator [GTRD, TRED]; PMID 27924024, 17202159
- Saa3 (serum amyloid A 3): chromatin immunoprecipitation assay, inferred by curator [GTRD, TRED]; PMID 27924024, 17202159
